PCSK1N (Homo sapiens): relations recorded in MSigDB transcription factor motif sets

PCSK1N has its expression controlled by FOXM1; JUN; MYB; MYOD1; NR1H3; NRF1; PAX4; RFX1; RXRB; SP1; VDR.